FOSB (FosB proto-oncogene, AP-1 transcription factor subunit)
Homo sapiens, ChEA3, Enrichr query co-occurrence library

Content: the 300 genes that most often appear with the factor in gene lists submitted for enrichment analysis

Co-occurring genes (299):
FOS, EGR1, DUSP12, ATF3, NR4A1, JUNB, JUN, ZFP36, EGR2, KLF4, NR4A2, CCN1, GADD45B, BHLHE40, BTG2, PTGS2, PPP1R15A, EGR3, DUSP5, KLF6, IER2, DUSP6, RGS2, CSRNP1, IER3,
MAFF, NR4A3, SGK1, SOCS3, CXCL10, THBS1, CDKN1A, KLF2, TNFAIP3, FOSL2, NFKBIZ, TRIB1, DDIT4, NFKBIA, CXCL2, HBEGF, CCN2, ADM, GEM, SERPINE1, ADAMTS1, RHOB, PHLDA1, EMP1, MYC,
TXNIP, CCL2, JUND, IL6, IRS2, DLEC1, ERRFI1, CEBPB, NOL3, ID1, ID3, ID2, PLAUR, FOSL1, CXXC1, HMOX1, HOOK2, SIK1, MT2A, IL1B, PGAP3, CXCL1, VEGFA, PMAIP1, CEBPD,
NFIL3, GADD45A, KLF10, CXCL8, ANXA1, ZFP36L1, PLK2, GDF15, IRF1, GATD3, DUSP2, VIM, RGS1, SLC2A3, TSC22D3, DUSP4, CD83, GADD45G, COL1A1, DNAJB1, AURKB, ICAM1, TIPARP, FN1, LONP1,
HSPA1A, IGFBP3, PXDN, CD44, ANGPTL4, CXCR4, RND3, G0S2, TGFBI, MCL1, TNFRSF12A, SLC38A1, TINAGL1, HSPB1, IER5, SDC4, C3, APOE, AKAP12, RGCC, DDR2, CNTN1, NCOA3, BTG1, SPARC,
CITED2, RGS16, BCL6, CLU, SERTAD1, MAFB, PDK4, IFITM3, CCND1, AHNAK, VCAN, INSIG1, COLEC11, INHBA, RASD1, KDM6B, TIMP3, LGALS3, CD74, ZFP36L2, LIF, ETS2, MCM2, LMNA, NDRG1,
TIMP1, CYP1B1, KLF9, SPRY2, S100A10, ADRB2, LGALS1, IGFBP5, EDN1, BIRC3, IGFBP4, PFKFB3, VSIG2, AREG, PMEPA1, CSTB, SERPINB8, DDIT3, ZBTB16, S100A8, SLC7A5, SOCS2, NAMPT, GPX3, S100A6,
CCND2, MRTFA, ANXA2, HSPA1B, CXCL12, S100A4, ITM2C, ARID5B, THBD, CA2, ISG15, TAGLN, PLAU, PTP4A3, LDLR, MAP3K8, CAV1, CNRIP1, SERPINE2, PLK3, CD69, PDE4B, TNC, MYADM, IFRD1,
SMIM29, ALDH1A1, IFIT3, TGM2, S100A9, CCL5, MGP, MMP9, H1-2, BCL3, PLPPR3, SMAD7, DPYSL2, EPAS1, CPA4, PLAT, LRIG1, CD55, BMP2, SLC7A11, DCN, LCN2, FABP5P1, CFD, ISG20,
IGFBP6, PLPP3, TNFAIP6, TOB1, IFITM1, ENPP2, CD14, TGFBR3, ARL4C, SLC2A1, GJA1, CD9, APOLD1, EPHA2, PRNP, CD36, GSN, CXCL3, SPRY1, EFNB2, ENC1, HECA, FST, IFIT2, SRGN,
GBP2, RSAD2, ABCA1, HSPA5, TUBB6, PTGER4, ZC3H12A, GPNMB, LGALS13, NR1D1, NEDD9, SELENOP, ETS1, EMP3, CRYAB, LPL, SOX9, CFH, IFIT1, CCL20, MXD1, SLC38A2, IRF7, FTH1, GPRC5A,
CRISPLD2, ACTA2, PRSS23, CTSS, SERPINB2, TENT5C, JAG1, SOX4, RRAD, TUBA1A, ARRDC3, FKBP5, TNFAIP2, COL3A1, UBC, COL1A2, RRM2, TM4SF1, SLC20A1, BASP1, HSPH1, ANXA3, ACTB, NUPR1
